Organism: Canis lupus familiaris
Source: Gene Ontology annotations
Aspect: molecular function
Evidence codes: IBA biological aspect of ancestor; IEA electronic annotation

Genes annotated directly (1):
- FKRP (fukutin related protein): enables, IBA; IEA

Genes annotated directly: enables, IEA (9):
CDIPT, CEPT1, CHPT1, DPAGT1, FKTN, SAMD8, SELENOI, SGMS1, SGMS2

Further genes annotated to more specific terms (8):
AASDHPPT, GNPTAB, PGS1, PIGG, PIGN, PIGO, PTDSS1, PTDSS2

GO term: phosphotransferase activity, for other substituted phosphate groups
Catalysis of the transfer of a substituted phosphate group, other than diphosphate or nucleotidyl residues, from one compound (donor) to a another (acceptor).
Identifier: GO:0016780
Parent terms: is a transferase activity, transferring phosphorus-containing groups
Child terms with annotated genes: ceramide phosphoethanolamine synthase activity (2); UDP-N-acetylglucosamine-dolichyl-phosphate N-acetylglucosaminephosphotransferase activity (1); UDP-N-acetylglucosamine-lysosomal-enzyme N-acetylglucosaminephosphotransferase activity (2); holo-[acyl-carrier-protein] synthase activity (1); CDP-alcohol phosphatidyltransferase activity (6); sphingomyelin synthase activity (3); 1-alkenyl-2-acylglycerol choline phosphotransferase activity (1); ceramide cholinephosphotransferase activity (3); mannose-ethanolamine phosphotransferase activity (3); L-serine-phosphatidylethanolamine phosphatidyltransferase activity (2); L-serine-phosphatidylcholine phosphatidyltransferase activity (1)
